CYB5A
Homo sapiens, Harmonizome dataset Pathway Commons Protein-Protein Interactions

cytochrome b5 type A (microsomal). The protein encoded by this gene is a membrane-bound cytochrome that reduces ferric hemoglobin (methemoglobin) to ferrous hemoglobin, which is required for stearyl-CoA-desaturase activity. Defects in this gene are a cause of type IV hereditary methemoglobinemia. Three transcript variants encoding different isoforms have been found for this gene. [provided by RefSeq, Jun 2010] (NCBI Entrez Gene Database, 1528)

Link: http://www.ncbi.nlm.nih.gov/gene/1528
Set type: interacting protein
Association: protein-protein associations from low-throughput or high-throughput protein-protein interaction data
Measurement: association by data aggregation

Genes (22):
CYB5R3, CYCS, CYP17A1, CYP1A1, CYP1A2, CYP2A6, CYP2D6, CYP2E1, CYP2W1, CYP3A4, CYP3A5, CYP4A11, CYP4F2, HNF1A, HNF4A, NRF1, POR, SCD, TRAF6, UBC, UCHL5, UGT1A4
